Set: LP1
Species: Homo sapiens
Database: Harmonizome dataset CCLE Cell Line Gene Mutation Profiles
Set type: cell line
Association: gene-cell line associations by mutation of gene in cell line
Measurement: gene mutation by hybrid capture sequencing

Genes (95):
EML4, GAK, NBN, YWHAQ, TEC, RBBP8, DOCK3, ADAM12, KDM6A, GUCY2C, NR1H2, TTN, MSH3, FLI1, RAPGEF2, MMP2, MAP3K4, PDGFRA, CYP27B1, SPRY2, ALPK1, COQ8A, LRP1B, PIK3R1, NCOA3,
MAML2, KALRN, RPS6KA5, TSC2, MED13L, TP53BP1, FN1, BLNK, FGFR3, AKAP12, CEP43, NTRK2, ADAM28, PIK3C2G, MAML3, ADAM32, NFATC1, CCDC50, NCAM1, LRGUK, NEK3, MDM4, KLK7, SCYL3, TNFRSF12A,
PDK4, TNRC6B, TRRAP, DYRK1A, VEGFC, EPHA6, TTBK1, PIP5K1A, TLK1, HIF1A, CTNNB1, MAP2K6, CREB3L2, GRIA3, EP300, LETM2, EIF4E, MECOM, ILK, CARD10, PTPRT, DDR2, PRKDC, ACVRL1, TP53,
BMP2K, ACACA, CLTCL1, STIL, MCM3AP-AS1, CXCL12, ADAM17, MAF, MAP3K14, PRKG1, DNMT1, IGF1R, RECQL4, EDN1, SULF2, ETV1, PML, PHF3, PDGFB, NUDT11
